Organism: Homo sapiens
Source: miEAA, miRTarBase mature

microRNAs (5):
hsa-miR-103a-3p, hsa-miR-107, hsa-miR-4294, hsa-miR-451b, hsa-miR-924

microRNA set: CKMT1A
